normoblast
Homo sapiens, Harmonizome dataset TISSUES Curated Tissue Protein Expression Evidence Scores

A nucleated red blood cell, the immediate precursor of a normal red blood cell in humans. (BRENDA Tissue and Enzyme Source Ontology, BTO_0003095)

Set type: tissue
Association: protein-tissue associations by integrating evidence from manual literature curation
Measurement: association by literature curation

Genes (34):
- ACHE (acetylcholinesterase (Yt blood group))
- ADD1 (adducin 1)
- ADD2 (adducin 2)
- ALDH1A1 (aldehyde dehydrogenase 1 family member A1)
- ATP2B1 (ATPase plasma membrane Ca2+ transporting 1)
- ATP2B4 (ATPase plasma membrane Ca2+ transporting 4)
- BBS1 (Bardet-Biedl syndrome 1)
- BLVRB (biliverdin reductase B)
- BMI1 (BMI1 proto-oncogene, polycomb ring finger)
- CAT (catalase)
- CD44 (CD44 molecule (IN blood group))
- CD47 (CD47 molecule)
- CD58 (CD58 molecule)
- CTSE (cathepsin E)
- CYB5A (cytochrome b5 type A)
- CYB5R3 (cytochrome b5 reductase 3)
- DMTN (dematin actin binding protein)
- EPB41 (erythrocyte membrane protein band 4.1)
- EPB42 (erythrocyte membrane protein band 4.2)
- GATA1 (GATA binding protein 1)
- GFUS (GDP-L-fucose synthase)
- GLO1 (glyoxalase I)
- GSR (glutathione-disulfide reductase)
- LANCL1 (LanC like glutathione S-transferase 1)
- MPP1 (MAGUK p55 scaffold protein 1)
- MT1E (metallothionein 1E)
- PCMT1 (protein-L-isoaspartate (D-aspartate) O-methyltransferase)
- PGK1 (phosphoglycerate kinase 1)
- PLSCR1 (phospholipid scramblase 1)
- PRDX2 (peroxiredoxin 2)
- PRDX6 (peroxiredoxin 6)
- PUDP (pseudouridine 5'-phosphatase)
- SKP1 (S-phase kinase associated protein 1)
- STOM (stomatin)
